GOCC_FACIT_COLLAGEN_TRIMER
Homo sapiens, MSigDB 2026.2.Hs, GO cellular component

FACIT collagen trimer

Exact source: GO:0005593

Members (9):
COL12A1, COL21A1, COL9A1, COL9A2, COL16A1, COL14A1, COL20A1, COL9A3, COL22A1
